Curated Gene Ontology annotations of one organism
Evidence codes: ISS sequence or structural similarity

glucan 1,4-alpha-maltohexaosidase activity (molecular function, GO:0033927)
- P19571 (Glucan 1,4-alpha-maltohexaosidase): enables, ISS

Organism: Bacillus sp. 707
